PD182983
Homo sapiens, Probes & Drugs

Targets (17):
- GABRG2 (gamma-aminobutyric acid type A receptor subunit gamma2): biochemical pActivity 7.92
- GABRQ (gamma-aminobutyric acid type A receptor subunit theta): biochemical pActivity 7.92
- GABRP (gamma-aminobutyric acid type A receptor subunit pi): biochemical pActivity 7.92
- GABRG1 (gamma-aminobutyric acid type A receptor subunit gamma1): biochemical pActivity 7.92
- GABRA3 (gamma-aminobutyric acid type A receptor subunit alpha3): biochemical pActivity 7.92
- TSPO (translocator protein): biochemical pActivity 8.82
- GABRE (gamma-aminobutyric acid type A receptor subunit epsilon): biochemical pActivity 7.92
- GABRG3 (gamma-aminobutyric acid type A receptor subunit gamma3): biochemical pActivity 7.92
- GABRB1 (gamma-aminobutyric acid type A receptor subunit beta1): biochemical pActivity 7.92
- GABRA6 (gamma-aminobutyric acid type A receptor subunit alpha6): biochemical pActivity 7.92
- GABRA1 (gamma-aminobutyric acid type A receptor subunit alpha1): biochemical pActivity 7.92
- GABRA4 (gamma-aminobutyric acid type A receptor subunit alpha4): biochemical pActivity 7.92
- GABRA2 (gamma-aminobutyric acid type A receptor subunit alpha2): biochemical pActivity 7.92
- GABRA5 (gamma-aminobutyric acid type A receptor subunit alpha5): biochemical pActivity 7.92
- GABRB3 (gamma-aminobutyric acid type A receptor subunit beta3): biochemical pActivity 7.92
- GABRB2 (gamma-aminobutyric acid type A receptor subunit beta2): biochemical pActivity 7.92
- GABRD (gamma-aminobutyric acid type A receptor subunit delta): biochemical pActivity 7.92
